cytochrome-b5 reductase activity, acting on NAD(P)H (GO:0004128)
Homo sapiens, miEAA, GO Annotations indirect mature

microRNAs (43):
hsa-miR-1199-5p, hsa-miR-1225-3p, hsa-miR-1233-3p, hsa-miR-1250-3p, hsa-miR-148b-3p, hsa-miR-16-5p, hsa-miR-218-5p, hsa-miR-26b-5p, hsa-miR-3074-5p, hsa-miR-3182, hsa-miR-3185, hsa-miR-32-3p, hsa-miR-3201, hsa-miR-373-3p, hsa-miR-378a-3p, hsa-miR-4303, hsa-miR-4421, hsa-miR-4438, hsa-miR-4659a-3p, hsa-miR-4659b-3p, hsa-miR-4778-3p, hsa-miR-484, hsa-miR-5003-3p, hsa-miR-5089-5p, hsa-miR-544a,
hsa-miR-555, hsa-miR-5699-3p, hsa-miR-6071, hsa-miR-6504-3p, hsa-miR-6738-3p, hsa-miR-6740-3p, hsa-miR-6748-3p, hsa-miR-6751-3p, hsa-miR-6768-5p, hsa-miR-6807-5p, hsa-miR-6828-3p, hsa-miR-6847-3p, hsa-miR-7151-3p, hsa-miR-7152-5p, hsa-miR-744-5p, hsa-miR-767-3p, hsa-miR-92a-3p, hsa-miR-98-5p
